GO term: actin rod assembly
Species: Dictyostelium discoideum
Database: Gene Ontology annotations
Description: The assembly of actin rods, a cellular structure consisting of parallel, hexagonally arranged actin tubules.
Identifier: GO:0031247
Parent terms: is a actin filament bundle assembly
Aspect: biological process
Evidence codes: IMP mutant phenotype

Genes annotated directly (1):
- srfA (MADS-box transcription factor): involved in, IMP PMID:14706699
